Organism: Gallus gallus
Source: Gene Ontology annotations
Aspect: biological process
Evidence codes: IBA biological aspect of ancestor; IEA electronic annotation

Genes annotated directly (4):
- SWAP70 (switching B cell complex subunit SWAP70): involved in, IEA
- VEGFC (vascular endothelial growth factor C): involved in, IBA; IEA
- PGF (placental growth factor): involved in, IBA
- VEGFA (vascular endothelial growth factor A): involved in, IBA

GO term: positive regulation of mast cell chemotaxis
Any process that increases the rate, frequency or extent of mast cell chemotaxis. Mast cell chemotaxis is the movement of a mast cell in response to an external stimulus.
Identifier: GO:0060754
Parent terms: is a positive regulation of leukocyte chemotaxis; is a regulation of mast cell chemotaxis
Regulates: positively regulates mast cell chemotaxis
